urea transmembrane transport (GO:0071918)
Homo sapiens, miEAA, GO Annotations indirect mature

microRNAs (1):
- hsa-miR-3613-3p
